Disease: achromatopsia 4
Species: Mus musculus
Database: Alliance of Genome Resources disease annotations
Description: An achromatopsia that has material basis in homozygous or compound heterozygous mutation in the GNAT2 gene on chromosome 1p13.
Identifier: DOID:0110010
Synonyms: ACHM4; GNAT2-RELATED CONDITION; GNAT2-RELATED DISORDERS
Parent terms: is a achromatopsia; is a Hereditary Eye Diseases
Evidence codes: IEA electronic annotation; TAS traceable author statement

Associated genes (1):
- Gnat2 (G protein subunit alpha transducin 2): implicated, TAS (Gnat2<cpfl3>) PMID:17065522; TAS (Gnat2<m1Erica>) PMID:23580486 | implicated via orthology, IEA based on GNAT2 (Hsa)
